Organism: Homo sapiens
Source: TFLink, small- and large-scale evidence (part 2 of 3)

Targets, continued:
GPR55, GPR6, GPR62, GPR63, GPR68, GPR83, GPR85, GPRC5C, GPRIN1, GPS2, GPSM1, GPSM2, GPT, GPT2, GPX1, GPX3, GRAMD1A, GRAMD1C, GRAMD2A, GRAMD4, GRB10, GRB2, GRB7, GREB1, GREB1L,
GREM1, GRHL1, GRHL2, GRHPR, GRID1, GRIFIN, GRIK1, GRIK4, GRIN1, GRIN2C, GRIN2D, GRIN3A, GRIN3B, GRINA, GRIPAP1, GRK2, GRK3, GRK6, GRM2, GRM7, GRM8, GRN, GRPEL2, GRSF1, GRTP1,
GRWD1, GSAP, GSC2, GSDMA, GSE1, GSK3A, GSK3B, GSKIP, GSPT1, GSR, GSTA4, GSTK1, GSTM3, GSTM4, GSTO1, GSTO2, GSTP1, GSTT4, GSTZ1, GSX1, GSX2, GTF2A1, GTF2A1L, GTF2A2, GTF2B,
GTF2F1, GTF2H1, GTF2H2C, GTF2H3, GTF2H5, GTF2I, GTF2IRD1, GTF3C1, GTF3C2, GTF3C3, GTF3C5, GTF3C6, GTPBP1, GTPBP2, GTPBP3, GTPBP4, GTPBP6, GTPBP8, GTSE1, GUCD1, GUF1, GUK1, GULP1, GUSB, GVQW1,
GVQW3, GXYLT1, GYG1, GYPC, GYS1, GZF1, GZMM, H1-2, H1-4, H2AC11, H2AC12, H2AC20, H2AC21, H2AX, H2AZ1, H2BC11, H2BC12, H2BC15, H2BC17, H2BC18, H2BC21, H2BC26, H2BC4, H2BC5, H3-3A,
H3-4, H3C1, H4C1, H6PD, HAAO, HACD1, HACD2, HACD3, HADHA, HADHB, HAGH, HAGHL, HAMP, HAND2, HAP1, HAPSTR1, HARBI1, HAS3, HASPIN, HAT1, HAUS2, HAUS3, HAUS4, HAUS5, HAUS7,
HAUS8, HAX1, HBP1, HCFC1, HCFC1R1, HCFC2, HCN3, HCRT, HCRTR1, HDAC1, HDAC10, HDAC11, HDAC2, HDAC3, HDAC4, HDAC5, HDAC7, HDAC9, HDC, HDDC2, HDDC3, HDGF, HDGFL1, HDGFL2, HDGFL3,
HDHD2, HDHD5, HDLBP, HEATR5A, HEATR5B, HEATR6, HEBP1, HEBP2, HECA, HECTD1, HECTD2, HECTD4, HECW2, HELLS, HELZ, HELZ2, HEMK1, HEMK2, HERC1, HERC3, HERC4, HERC5, HERC6, HERPUD2, HES1,
HES2, HES4, HES6, HEXA, HEXB, HEXIM1, HEXIM2, HEY1, HFE, HFM1, HGH1, HGS, HGSNAT, HHAT, HHEX, HIBCH, HIC1, HID1, HIF1A, HIF1AN, HIGD1A, HIGD2A, HIKESHI, HILPDA, HINFP,
HINT1, HINT3, HIP1, HIP1R, HIPK1, HIPK2, HIPK3, HIRA, HIRIP3, HIVEP1, HIVEP2, HIVEP3, HK1, HK2, HKDC1, HLA-B, HLA-DMA, HLA-DOA, HLA-DPA1, HLA-DPB1, HLA-F, HLCS, HLF, HM13, HMBS,
HMCES, HMCN2, HMG20A, HMG20B, HMGA1, HMGA2, HMGB1, HMGB3, HMGCL, HMGCR, HMGN1, HMGN2, HMGN3, HMGN4, HMGXB3, HMGXB4, HMMR, HMOX1, HMOX2, HMSD, HMX2, HMX3, HNF4A, HNF4G, HNRNPA0,
HNRNPA1, HNRNPA2B1, HNRNPAB, HNRNPC, HNRNPD, HNRNPF, HNRNPH1, HNRNPH3, HNRNPK, HNRNPL, HNRNPLL, HNRNPM, HNRNPR, HNRNPU, HNRNPUL1, HNRNPUL2, HNRNPUL2-BSCL2, HOMER1, HOMER2, HOMER3, HOMEZ, HOOK1, HOOK2, HOOK3, HORMAD1,
HORMAD2, HOXA3, HOXA4, HOXA5, HOXA6, HOXA9, HOXB3, HOXB5, HOXB6, HOXB7, HOXB8, HOXB9, HOXC10, HOXC6, HOXC9, HOXD1, HOXD12, HOXD3, HP1BP3, HPCAL1, HPCAL4, HPDL, HPF1, HPGD, HPN,
HPS1, HPS3, HPS4, HPS5, HPS6, HPSE, HRAS, HRH3, HROB, HS1BP3, HS3ST1, HS3ST2, HS3ST6, HS6ST1, HSCB, HSD11B1L, HSD11B2, HSD17B1, HSD17B12, HSD17B14, HSD17B3, HSD17B4, HSD17B6, HSD17B8, HSD3B7,
HSDL2, HSF1, HSF2, HSF4, HSF5, HSP90AA1, HSP90AB1, HSP90B1, HSPA12A, HSPA12B, HSPA13, HSPA14, HSPA1A, HSPA1B, HSPA1L, HSPA2, HSPA4L, HSPA5, HSPA6, HSPA8, HSPA9, HSPB1, HSPB6, HSPB8, HSPBAP1,
HSPD1, HSPE1, HSPE1-MOB4, HSPG2, HSPH1, HTD2, HTR5A, HTR7, HTRA2, HTT, HUNK, HUS1, HVCN1, HYAL2, HYAL3, HYCC1, HYI, HYKK, HYLS1, HYPK, IARS1, IBTK, ICA1L, ICAM1, ICAM3,
ICAM5, ICE1, ICE2, ID2, ID3, ID4, IDE, IDH1, IDH2, IDH3G, IDI1, IDNK, IDUA, IER2, IER3, IER3IP1, IER5, IER5L, IFFO1, IFFO2, IFI16, IFI27, IFI27L1, IFI30, IFI35,
IFITM10, IFITM3, IFITM5, IFNAR1, IFNGR1, IFNL4, IFRD1, IFRD2, IFT122, IFT140, IFT172, IFT20, IFT22, IFT25, IFT38, IFT43, IFT46, IFT52, IFT54, IFT56, IFT70B, IFT74, IFT80, IFT88, IGBP1,
IGDCC3, IGF1R, IGF2BP1, IGF2BP2, IGF2R, IGFALS, IGFBP1, IGFBP3, IGFBP4, IGFBP6, IGFBPL1, IGFL4, IGFLR1, IGHMBP2, IGLJ6, IGSF11, IGSF9, IK, IKBIP, IKBKB, IKBKG, IKZF1, IKZF3, IKZF4, IKZF5,
IL10RA, IL10RB, IL11, IL11RA, IL12A, IL12B, IL17B, IL17C, IL17D, IL17RB, IL17RC, IL17RD, IL17REL, IL18R1, IL1R1, IL1R2, IL21R, IL22RA1, IL23A, IL32, IL34, IL40, IL4I1, IL4R, IL5,
IL6ST, ILDR1, ILDR2, ILF2, ILF3, ILK, ILKAP, IMMP2L, IMMT, IMP3, IMP4, IMPA1, IMPA2, IMPACT, IMPDH1, IMPDH2, INA, INAFM1, INAFM2, INAVA, INCA1, INCENP, INF2, ING1, ING2,
ING3, ING4, ING5, INHA, INHBE, INIP, INKA2, INO80, INO80B, INO80B-WBP1, INO80E, INPP4A, INPP5A, INPP5D, INPP5E, INPP5F, INPP5K, INPPL1, INSC, INSIG2, INSL3, INSR, INTS1, INTS10, INTS11,
INTS12, INTS13, INTS14, INTS15, INTS2, INTS3, INTS4, INTS5, INTS6, INTS7, INTU, IP6K2, IPO11, IPO13, IPO4, IPO5, IPO7, IPO9, IPPK, IQANK1, IQCB1, IQCC, IQCE, IQCH, IQCK,
IQCN, IQGAP2, IQGAP3, IQSEC1, IRAG1, IRAK1, IRAK2, IRAK3, IRAK4, IRF2, IRF2BP1, IRF2BP2, IRF3, IRF5, IRF7, IRF8, IRF9, IRGQ, IRX6, ISCA1, ISCA2, ISCU, ISG15, ISG20, ISL2,
ISLR2, ISOC1, ISOC2, IST1, ISY1, ITCH, ITFG2, ITGA1, ITGA2, ITGA2B, ITGA3, ITGA4, ITGA5, ITGA7, ITGA9, ITGAE, ITGB1, ITGB1BP1, ITGB2, ITGB3BP, ITGB4, ITGB5, ITGB6, ITGB7, ITIH3,
ITIH4, ITIH5, ITK, ITPA, ITPK1, ITPKB, ITPKC, ITPR1, ITPR2, ITPRID2, ITPRIPL1, ITSN1, IVD, IVNS1ABP, IZUMO1, IZUMO2, IZUMO4, JADE1, JADE2, JAG1, JAG2, JAK1, JAK2, JAK3, JAKMIP3,
JAM3, JARID2, JAZF1, JCAD, JKAMP, JMJD4, JMJD6, JMJD7, JMJD8, JOSD1, JOSD2, JPH3, JPT1, JPT2, JRK, JRKL, JSRP1, JUN, JUND, JUP, KALRN, KANK1, KANK2, KANK3, KANK4,
KANSL1, KANSL1L, KANSL3, KASH5, KAT14, KAT2B, KAT5, KAT6A, KAT6B, KAT7, KAT8, KATNA1, KATNAL1, KATNB1, KATNIP, KAZALD1, KAZN, KBTBD2, KBTBD4, KBTBD6, KBTBD7, KBTBD8, KCMF1, KCNA6, KCNAB2,
KCNB1, KCNC1, KCNC3, KCNC4, KCND1, KCNE3, KCNG1, KCNG3, KCNH1, KCNH2, KCNH3, KCNH6, KCNIP2, KCNJ11, KCNJ2, KCNJ3, KCNJ6, KCNK10, KCNK4, KCNK7, KCNMA1, KCNMB4, KCNQ1, KCNQ2, KCNS1,
KCNS2, KCNS3, KCNT1, KCNV1, KCP, KCTD1, KCTD10, KCTD11, KCTD13, KCTD14, KCTD15, KCTD17, KCTD19, KCTD2, KCTD21, KCTD3, KCTD5, KCTD7, KCTD9, KDELR1, KDM2A, KDM2B, KDM3A, KDM3B, KDM4B,
KDM5A, KDM5B, KDM5C, KDM6B, KDM7A, KDM8, KDSR, KEAP1, KHDC1, KHDC4, KHDRBS2, KHDRBS3, KHK, KHNYN, KHSRP, KIAA0232, KIAA0319, KIAA0319L, KIAA0930, KIAA1143, KIAA1217, KIAA1549, KIAA1586, KIAA1614, KIAA1671,
KIAA1958, KIAA2013, KICS2, KIDINS220, KIF11, KIF12, KIF13A, KIF13B, KIF14, KIF15, KIF16B, KIF17, KIF18A, KIF18B, KIF1A, KIF1B, KIF1C, KIF21A, KIF21B, KIF22, KIF23, KIF25, KIF27, KIF2A, KIF2C,
KIF3A, KIF3B, KIF3C, KIF4A, KIF4B, KIF5A, KIFAP3, KIFBP, KIFC1, KIFC2, KIFC3, KIRREL1, KIRREL2, KIRREL3, KISS1, KISS1R, KIT, KIZ, KLC1, KLC2, KLF10, KLF11, KLF13, KLF14, KLF16,
KLF2, KLF3, KLF6, KLF7, KLHDC1, KLHDC10, KLHDC2, KLHDC3, KLHDC4, KLHDC7A, KLHDC8A, KLHDC8B, KLHDC9, KLHL11, KLHL12, KLHL14, KLHL17, KLHL20, KLHL21, KLHL22, KLHL23, KLHL24, KLHL25, KLHL27, KLHL32,
KLHL35, KLHL36, KLHL5, KLHL7, KLHL8, KLK13, KLK6, KLKB1, KLRG1, KLRG2, KMT2A, KMT2B, KMT2C, KMT5A, KMT5B, KNCN, KNOP1, KNSTRN, KNTC1, KPNA2, KPNA4, KPNA5, KPNB1, KPTN, KRABD2,
KRABD3, KRABD4, KRAS, KRCC1, KREMEN1, KREMEN2, KRIT1, KRT12, KRT15, KRT18, KRT23, KRT5, KRT7, KRT75, KRT8, KRTAP10-2, KRTAP10-6, KRTAP10-8, KRTAP17-1, KRTAP5-5, KRTCAP2, KRTCAP3, KRTDAP, KSR1, KSR2,
KTN1, KXD1, KYAT1, L1CAM, L3HYPDH, L3MBTL1, L3MBTL3, L3MBTL4, LACC1, LACTB, LACTB2, LAD1, LAG3, LAGE3, LAMA1, LAMA2, LAMA3, LAMA5, LAMB1, LAMB2, LAMC1, LAMC3, LAMP1, LAMP2, LAMP3,
LAMTOR1, LAMTOR2, LAMTOR4, LAMTOR5, LANCL1, LAPTM4A, LAPTM4B, LARGE1, LARGE2, LARP1, LARP4, LARP4B, LARS2, LASP1, LAT, LAT2, LATS1, LATS2, LAYN, LBH, LBHD1, LBHD2, LBX1, LBX2, LCA5,
LCA5L, LCAT, LCE3A, LCK, LCMT1, LCN2, LCN6, LCN8, LCNL1, LCORL, LDAF1, LDAH, LDB1, LDHA, LDLR, LDLRAD4, LDLRAP1, LEF1, LEFTY1, LEKR1, LEMD2, LENEP, LENG8, LEPR, LEPROT,
LETM2, LETMD1, LFNG, LGALS1, LGALS4, LGALS8, LGALSL, LGI4, LGMN, LGR6, LHFPL2, LHFPL5, LHX2, LHX3, LIAS, LIF, LIG1, LIG3, LIG4, LILRB3, LIMA1, LIMD1, LIMD2, LIME1, LIMS2,
LIN54, LIN7C, LINGO1, LIPA, LIPE, LIPT1, LITAF, LIX1L, LLGL1, LLGL2, LLPH, LMAN1, LMAN2, LMAN2L, LMBR1, LMBR1L, LMBRD1, LMBRD2, LMCD1, LMF1, LMF2, LMLN, LMNA, LMNB1, LMNB2,
LMNTD1, LMNTD2, LMO2, LMO4, LMO7, LMTK1, LMTK2, LNP1, LNPEP, LNPK, LOC400499, LOC645967, LOC730098, LONP1, LONP2, LONRF1, LOX, LOXL3, LOXL4, LPAR1, LPAR2, LPCAT1, LPCAT3, LPCAT4, LPIN2,
LPIN3, LPP, LPXN, LRAT, LRATD1, LRATD2, LRBA, LRCH1, LRCH3, LRCH4, LRCOL1, LRFN2, LRFN4, LRIF1, LRIG1, LRIG3, LRP1, LRP10, LRP12, LRP1B, LRP2BP, LRP3, LRP5L, LRP6, LRP8,
LRPAP1, LRPPRC, LRR1, LRRC14, LRRC23, LRRC24, LRRC27, LRRC28, LRRC34, LRRC36, LRRC37A3, LRRC37B, LRRC38, LRRC3B, LRRC40, LRRC41, LRRC42, LRRC45, LRRC46, LRRC47, LRRC4C, LRRC56, LRRC57, LRRC59, LRRC61,
LRRC7, LRRC71, LRRC74B, LRRC75A, LRRC75B, LRRC8A, LRRC8D, LRRC8E, LRRC9, LRRCC1, LRRD1, LRRFIP1, LRRFIP2, LRRIQ3, LRRK1, LRRN1, LRRTM1, LRSAM1, LRTM2, LRTOMT, LRWD1, LSM1, LSM10, LSM11, LSM14A,
LSM14B, LSM2, LSM3, LSM4, LSM5, LSM8, LSP1, LSR, LSS, LTA, LTA4H, LTAP1, LTB4R, LTBP1, LTBP3, LTBP4, LTBR, LTK, LTV1, LUC7L, LUC7L2, LUC7L3, LURAP1, LXN, LY6E,
LY6G5C, LY6H, LYAR, LYL1, LYN, LYNX1, LYPD1, LYPD2, LYPD6, LYPD6B, LYPLA2, LYPLAL1, LYRM1, LYRM2, LYRM4, LYRM9, LYSET, LYSMD3, LYSMD4, LYST, LYZL2, LZIC, LZTR1, LZTS2, LZTS3,
M1AP, M6PR, MACF1, MACIR, MACO1, MACROH2A1, MAD1L1, MAD2L1BP, MADCAM1, MADD, MAEA, MAEL, MAF1, MAFF, MAFG, MAFK, MAG, MAGED1, MAGED2, MAGI2, MAGI3, MAGIX, MAGOH, MAIP1, MAK,
MAK16, MALSU1, MAMDC4, MAML1, MAML3, MAMSTR, MAN1A1, MAN1A2, MAN1B1, MAN1C1, MAN2A2, MAN2B1, MAN2C1, MANBA, MANEAL, MANSC1, MAOA, MAP1A, MAP1B, MAP1LC3A, MAP1LC3B, MAP1S, MAP2K1, MAP2K2, MAP2K3,
MAP2K4, MAP2K5, MAP2K7, MAP3K1, MAP3K10, MAP3K11, MAP3K12, MAP3K13, MAP3K14, MAP3K3, MAP3K4, MAP3K7, MAP3K7CL, MAP3K8, MAP3K9, MAP4, MAP4K1, MAP4K2, MAP4K3, MAP4K4, MAP4K5, MAP7D1, MAP7D2, MAP9, MAPDA,
MAPK1, MAPK10, MAPK12, MAPK14, MAPK15, MAPK1IP1L, MAPK3, MAPK6, MAPK8IP1, MAPK8IP2, MAPK8IP3, MAPK9, MAPKAP1, MAPKAPK3, MAPKAPK5, MAPKBP1, MAPRE2, MAPRE3, MAPT, MARCHF2, MARCHF3, MARCHF4, MARCHF6, MARCHF7, MARCHF8,
MARCHF9, MARCKS, MARCKSL1, MARF1, MARK1, MARK4, MARS1, MARVELD1, MASP1, MASP2, MAST1, MAST3, MAST4, MASTL, MAT2A, MATCAP1, MATCAP2, MATK, MATN1, MATN3, MATN4, MATR3, MAU2, MAVS, MAX,
MAZ, MB, MBD2, MBD3, MBD4, MBD6, MBIP, MBLAC2, MBNL1, MBOAT2, MBOAT7, MBP, MBTD1, MBTPS1, MBTPS2, MC5R, MCAM, MCAT, MCCC2, MCEE, MCFD2, MCIDAS, MCL1, MCM3, MCM3AP,
MCM4, MCM5, MCM7, MCM8, MCM9, MCMBP, MCMDC2, MCOLN1, MCPH1, MCRIP1, MCRIP2, MCTP1, MCTP2, MDC1, MDGA1, MDH1, MDK, MDM4, MDP1, ME1, ME2, MEA1, MEAF6, MEAK7, MECOM,
MECP2, MECR, MED10, MED11, MED12L, MED13, MED13L, MED14, MED15, MED16, MED17, MED18, MED19, MED20, MED22, MED23, MED24, MED26, MED28, MED29, MED30, MED31, MED4, MED8, MED9,
MEF2A, MEF2B, MEF2C, MEF2D, MEGF10, MEGF6, MEGF8, MEI1, MEIG1, MEIS1, MEIS2, MELK, MELTF, MEMO1, MEN1, MEPCE, MERTK, MESD, MESP1, MEST, MET, METAP1, METAP2, METRN, METRNL,
METTL1, METTL14, METTL15, METTL18, METTL21A, METTL22, METTL23, METTL26, METTL2A, METTL2B, METTL3, METTL4, METTL5, METTL6, METTL8, METTL9, MEX3A, MEX3B, MEX3C, MEX3D, MFAP3, MFAP3L, MFAP4, MFF, MFGE8,
MFN1, MFN2, MFNG, MFSD1, MFSD11, MFSD12, MFSD2A, MFSD2B, MGAT1, MGAT2, MGAT4A, MGAT4B, MGAT5, MGAT5B, MGME1, MGMT, MGRN1, MGST1, MGST3, MIA2, MIA3, MIB1, MIB2, MICAL1, MICAL2,
MICALL1, MICALL2, MICB, MICOS13, MICU3, MID1IP1, MIDEAS, MIDN, MIEF1, MIEN1, MIER2, MIER3, MIF, MIF4GD, MIGA1, MIGA2, MIIP, MIMS1, MIMS2, MINAR1, MINDY1, MINDY4, MINK1, MIOS, MIOX,
MIPEP, MIR9-1HG, MIS12, MIS18BP1, MISFA, MISO1, MISP, MISP3, MIX23, MIXL1, MKKS, MKLN1, MKNK1, MKNK2, MKS1, MLC1, MLF1, MLF2, MLH1, MLH3, MLLT1, MLLT3, MLLT6, MLNR, MLPH,
MLST8, MLX, MLXIP, MLXIPL, MLYCD, MMAB, MMADHC, MME, MMEL1, MMP11, MMP14, MMP15, MMP17, MMP23B, MMP24OS, MMP25, MMS19, MMS22L, MMUT, MND1, MNMIP1, MNT, MNX1, MOB1A, MOB1B,
MOB2, MOB3A, MOB3B, MOB4, MOBP, MOCS1, MOCS2, MOGAT2, MOGS, MON1B, MORC3, MORF4L1, MORN1, MORN5, MOSMO, MOV10, MPC1L, MPC2, MPDU1, MPHOSPH10, MPHOSPH6, MPHOSPH8, MPHOSPH9, MPI, MPIG6B,
MPND, MPP1, MPP2, MPP3, MPPE1, MPPED2, MPRIP, MPST, MPV17, MPV17L, MRAP, MRAS, MRGBP, MRI1, MRM1, MRNIP, MROH1, MROH2A, MROH6, MROH8, MRPL10, MRPL12, MRPL14, MRPL15, MRPL16,
MRPL17, MRPL18, MRPL19, MRPL20, MRPL21, MRPL27, MRPL28, MRPL3, MRPL32, MRPL33, MRPL34, MRPL36, MRPL37, MRPL38, MRPL39, MRPL4, MRPL40, MRPL41, MRPL42, MRPL43, MRPL44, MRPL45, MRPL46, MRPL47, MRPL50,
MRPL51, MRPL52, MRPL53, MRPL54, MRPL9, MRPS10, MRPS11, MRPS12, MRPS14, MRPS15, MRPS16, MRPS17, MRPS18C, MRPS2, MRPS22, MRPS23, MRPS24, MRPS27, MRPS28, MRPS30, MRPS31, MRPS33, MRPS35, MRPS6, MRPS7,
MRRF, MRS2, MRTFB, MRTO4, MS4A3, MS4A6A, MSANTD1, MSANTD2, MSH3, MSH4, MSH5, MSH6, MSI1, MSI2, MSL1, MSL2, MSL3, MSLNL, MSMO1, MSMP, MSRB1, MSRB2, MSRB3, MST1, MSTO1,
MSX1, MT-ND2, MT1A, MT1E, MT1F, MT1G, MT2A, MTA1, MTA2, MTA3, MTARC1, MTCH1, MTCL1, MTCL2, MTDH, MTERF1, MTERF2, MTERF3, MTERF4, MTF1, MTF2, MTFR1L, MTFR2, MTG1, MTG2,
MTHFD1, MTHFD1L, MTHFD2, MTHFR, MTHFS, MTIF2, MTIF3, MTMR10, MTMR14, MTMR2, MTMR4, MTMR9, MTNAP1, MTO1, MTOR, MTPAP, MTPN, MTR, MTRES1, MTREX, MTRF1L, MTRFR, MTRR, MTSS1, MTSS2,
MTUS1, MTX1, MTX2, MUC1, MUC12, MUC17, MUC3A, MUC5B, MUCL3, MUL1, MUS81, MUTYH, MVB12A, MVD, MVK, MVP, MX1, MX2, MXD1, MXD3, MXD4, MXI1, MXRA7, MXRA8, MYADM,
MYBBP1A, MYBL2, MYBPC2, MYBPHL, MYC, MYCBP, MYCBP2, MYCL, MYCN, MYD88, MYDGF, MYEF2, MYEOV, MYG1, MYH7, MYH9, MYL11, MYL12B, MYL3, MYL5, MYL6, MYL6B, MYL9, MYLIP, MYLK,
MYMX, MYNN, MYO15A, MYO15B, MYO18A, MYO18B, MYO19, MYO1C, MYO1E, MYO1F, MYO5C, MYO7A, MYO9A, MYO9B, MYOCD, MYOM3, MYORG, MYPOP, MYRF, MYRFL, MYRIP, MYSM1, MYT1L, MYZAP, MZB1,
MZF1, MZT1, MZT2A, MZT2B, N4BP2, NAA10, NAA15, NAA20, NAA30, NAA35, NAA38, NAA50, NAA60, NAA80, NAAA, NAALAD2, NAALADL1, NAB1, NAB2, NABP1, NABP2, NACA, NACA2, NACAD, NACC2,
NADK, NADK2, NADSYN1, NAE1, NAGA, NAGK, NAGLU, NAGPA, NAGS, NAIF1, NALCN, NALF1, NANOS1, NANS, NAP1L4, NAPA, NAPB, NAPEPLD, NAPG, NARF, NARS1, NARS2, NAT10, NAT14, NAT9,
NATD1, NAV3, NAXD, NAXE, NBAS, NBEA, NBEAL1, NBEAL2, NBL1, NBN, NBPF1, NBPF11, NBPF19, NCALD, NCAM1, NCAN, NCAPD2, NCAPG2, NCAPH, NCAPH2, NCBP1, NCBP2, NCBP2AS2, NCBP3, NCDN,
NCEH1, NCK1, NCK2, NCKAP5L, NCKIPSD, NCLN, NCOA1, NCOA2, NCOA3, NCOR1, NCOR2, NCR3LG1, NCSTN, NDC80, NDE1, NDEL1, NDFIP2, NDOR1, NDRG1, NDRG2, NDRG4, NDST1, NDST2, NDST3, NDUFA10,
NDUFA11, NDUFA12, NDUFA2, NDUFA3, NDUFA7, NDUFAB1, NDUFAF1, NDUFAF3, NDUFAF4, NDUFAF5, NDUFAF6, NDUFAF7, NDUFAF8, NDUFB1, NDUFB2, NDUFB3, NDUFB5, NDUFB8, NDUFB9, NDUFC1, NDUFC2, NDUFC2-KCTD14, NDUFS1, NDUFS2, NDUFS3,
NDUFS6, NDUFS7, NDUFS8, NDUFV1, NDUFV2, NDUFV3, NEBL, NECAB3, NECAP1, NECAP2, NECTIN2, NECTIN3, NEDD1, NEDD4, NEDD4L, NEDD8, NEDD8-MDP1, NEGR1, NEIL1, NEIL2, NEIL3, NEK1, NEK10, NEK11, NEK3,
NEK4, NEK5, NEK7, NEK8, NEK9, NELFA, NELFB, NELFCD, NELFE, NELL2, NEMF, NEMP2, NEO1, NET1, NETO2, NEU1, NEU3, NEU4, NEURL1B, NEURL2, NEURL3, NEURL4, NEUROG1, NEXMIF, NF1,
NF2, NFASC, NFAT5, NFATC2, NFATC3, NFATC4, NFE2, NFE2L1, NFE2L2, NFE2L3, NFIA, NFIB, NFIL3, NFIX, NFKB1, NFKB2, NFKBIA, NFKBID, NFKBIE, NFKBIZ, NFRKB, NFS1, NFU1, NFXL1, NFYA,
NFYB, NFYC, NGDN, NGEF, NGLY1, NGRN, NHEJ1, NHERF1, NHLRC1, NHP2, NHSL1, NHSL3, NIBAN2, NIBAN3, NICN1, NICOL1, NID2, NIF3L1, NIFK, NIM1K, NIN, NINJ1, NINL, NIPA1, NIPA2,
NIPAL1, NIPAL2, NIPAL3, NIPBL, NIPSNAP1, NIPSNAP2, NISCH, NIT1, NIT2, NKAIN1, NKAIN4, NKD1, NKD2, NKG7, NKIRAS1, NKIRAS2, NKRF, NKTR, NKX2-1, NKX2-2, NLE1, NLK, NLN, NLRP14, NLRX1,
NMB, NMD3, NME1, NME2, NME4, NME6, NME9, NMNAT1, NMNAT3, NMRAL1, NMRK1, NMT1, NMT2, NNAT, NOAZFP, NOB1, NOC3L, NOC4L, NOD1, NOD2, NODAL, NOL10, NOL11, NOL12, NOL3,
NOL4, NOL4L, NOL6, NOL7, NOL8, NOL9, NOLC1, NOM1, NOMO2, NONO, NOP14, NOP16, NOP2, NOP53, NOP58, NOP9, NOS3, NOSIP, NOTCH1, NOTCH2NLA, NOTCH3, NOVA1, NOX4, NOX5, NOXA1,
NPAS1, NPAS2, NPB, NPC1, NPC2, NPDC1, NPEPL1, NPFFR2, NPHP1, NPHP3, NPHP4, NPHS1, NPL, NPLOC4, NPM3, NPPB, NPR2, NPR3, NPRL2, NPRL3, NPTN, NPTX2, NPTXR, NPY, NQO2,
NR1D1, NR1D2, NR1H2, NR1H3, NR2C1, NR2C2, NR2C2AP, NR2E3, NR2F1, NR2F2, NR2F6, NR3C1, NR3C2, NR4A1, NR4A2, NR4A3, NR5A1, NR5A2, NR6A1, NRARP, NRAS, NRBP1, NRBP2, NRDC, NRDE2,
NREP, NRF1, NRG4, NRIP1, NRIP2, NRK, NRL, NRM, NRN1L, NRP1, NRSN1, NRSN2, NRXN2, NRXN3, NSD1, NSD2, NSD3, NSDHL, NSFL1C, NSG1, NSL1, NSMCE3, NSMCE4A, NSUN4, NSUN5,
NSUN6, NT5C, NT5C1A, NT5C2, NT5DC1, NT5DC2, NT5M, NTAN1, NTAQ1, NTHL1, NTMT1, NTN1, NTN4, NTNG1, NTRK1, NTRK2, NTSR1, NUB1, NUBP2, NUBPL, NUCB1, NUCB2, NUCLEOLIN, NUDC, NUDCD1,
NUDCD2, NUDT16, NUDT16L1, NUDT17, NUDT18, NUDT19, NUDT2, NUDT22, NUDT3, NUDT4, NUDT4B, NUDT6, NUDT8, NUDT9, NUF2, NUFIP1, NUFIP2, NUMA1, NUMB, NUMBL, NUP133, NUP153, NUP160, NUP205, NUP214,
NUP42, NUP43, NUP58, NUP62, NUP85, NUP88, NUP98, NUS1, NUSAP1, NUTF2, NXF1, NXN, NXNL2, NXPH1, NXPH3, NXT2, NYAP1, OARD1, OAS3, OAT, OAZ1, OAZ2, OAZ3, OBP2B, OBSL1,
OCC1, OCEL1, OCLN, OCRL, ODAD1, ODAD4, ODC1, ODF2, ODF2L, ODR4, OFD1, OGA, OGDH, OGDHL, OGFOD2, OGFOD3, OGFR, OGG1, OGT, OIP5, OLA1, OLFM1, OLFM2, OLFML2A, OLIG1,
OMA1, ONECUT2, OOEP, OPA1, OPHN1, OPN3, OPRM1, OR51H1, ORAI1, ORAI2, ORAI3, ORC1, ORC2, ORC3, ORC5, ORMDL1, ORMDL3, OSBP2, OSBPL11, OSBPL1A, OSBPL2, OSBPL3, OSBPL5, OSBPL7, OSBPL9,
OSCAR, OSCP1, OSER1, OSGIN1, OSM, OSR2, OST4, OSTC, OSTF1, OSTM1, OTUB1, OTUD3, OTUD4, OTUD5, OTUD7B, OTULIN, OTX1, OVCA2, OXA1L, OXER1, OXR1, OXSM, OXT, P2RX1, P2RX2,
P2RX4, P2RX5, P2RX6, P2RY8, P3H2, P4HB, P4HTM, PA2G4, PAAF1, PABIR1, PABIR2, PABPC1, PABPC1L, PABPC4, PABPN1, PABPN1L, PACC1, PACRG, PACRGL, PACS1, PACS2, PACSIN2, PACSIN3, PADI4, PADI6,
PAEP, PAF1, PAFAH1B1, PAFAH1B2, PAFAH1B3, PAG1, PAH, PAICS, PAIP1, PAIP2, PAK4, PALB2, PALLD, PALM, PALM2AKAP2, PALM3, PALS1, PAM, PAN2, PAN3, PANK1, PANK2, PANK3, PANK4, PAPLN,
PAPOLA, PAQR3, PAQR4, PAQR6, PAQR8, PARD3, PARD6B, PARK7, PARL, PARM1, PARN, PARP1, PARP10, PARP11, PARP12, PARP16, PARP2, PARP4, PARP6, PARP9, PARS2, PARVA, PARVB, PASK, PATL2,
PATZ1, PAX2, PAX5, PAX6, PAX8, PAX9, PAXBP1, PAXIP1, PAXX, PBK, PBX2, PBX4, PC, PCBD1, PCBD2, PCBP2, PCBP3, PCBP4, PCCB, PCDH1, PCDH7, PCDH9, PCDHA11, PCDHGA8, PCDHGB4,
PCDHGC3, PCED1A, PCED1B, PCF11, PCGF1, PCGF2, PCGF3, PCGF5, PCID2, PCK1, PCK2, PCLAF, PCMT1, PCMTD2, PCNA, PCNT, PCNX1, PCNX2, PCNX3, PCNX4, PCOLCE, PCOLCE2, PCP2, PCSK2, PCSK4,
PCSK6, PCSK7, PCTP, PCYOX1, PCYOX1L, PCYT2, PDAP1, PDCD10, PDCD2, PDCD2L, PDCD4, PDCD5, PDCD6, PDCD6IP, PDCL2, PDCL3, PDE1B, PDE3B, PDE4A, PDE4C, PDE4D, PDE4DIP, PDE5A, PDE6D, PDE6G,
PDE8A, PDE8B, PDE9A, PDF, PDGFA, PDGFC, PDGFRB, PDHA1, PDHB, PDHX, PDIA2, PDIK1L, PDK1, PDK2, PDLIM1, PDLIM2, PDLIM4, PDLIM5, PDLIM7, PDP1, PDP2, PDPK1, PDPN, PDPR, PDRG1,
PDS5A, PDS5B, PDSS1, PDSS2, PDXDC1, PDXK, PDZD11, PDZD7, PDZD8, PDZD9, PDZK1, PDZK1IP1, PDZRN3, PEAK1, PEAK3, PEAR1, PEBP4, PECAM1, PECR, PEDS1, PEDS1-UBE2V1, PEF1, PEG10, PEG3, PELI1,
PELI2, PELO, PELP1, PENK, PEPD, PER1, PER3, PERM1, PERP, PES1, PET100, PET117, PEX11B, PEX11G, PEX12, PEX13, PEX14, PEX16, PEX19, PEX3, PEX39, PEX5, PEX5L, PEX6, PFAS,
PFDN2, PFDN4, PFDN6, PFKFB2, PFKFB3, PFKFB4, PFKL, PFKM, PFKP, PFN1, PGAM1, PGAM2, PGAM5, PGAP2, PGAP3, PGAP6, PGBD2, PGBD4, PGBD5, PGCKA1, PGD, PGF, PGGHG, PGGT1B, PGLS,
PGLYRP1, PGM2, PGM2L1, PGM3, PGP, PGPEP1, PGRMC1, PGRMC2, PGS1, PHACTR1, PHACTR2, PHACTR3, PHAF1, PHAX, PHC2, PHETA2, PHF1, PHF10, PHF11, PHF12, PHF13, PHF14, PHF19, PHF2, PHF20L1,
PHF21A, PHF21B, PHF23, PHF3, PHF5A, PHF7, PHF8, PHGDH, PHIP, PHKA2, PHKG1, PHKG2, PHLDA1, PHLDA2, PHLDB1, PHLPP1, PHLPP2, PHOSPHO2, PHOX2A, PHPT1, PHRF1, PHTF1, PHTF2, PHYH, PHYKPL,
PI16, PI4K2A, PI4KB, PIANP, PIAS1, PIAS3, PIAS4, PIBF1, PICK1, PIDD1, PIERCE1, PIERCE2, PIEZO1, PIEZO2, PIF1, PIGA, PIGB, PIGBOS1, PIGC, PIGG, PIGH, PIGK, PIGO, PIGQ, PIGS,
PIGT, PIGU, PIGV, PIGW, PIGX, PIGZ, PIK3AP1, PIK3C2A, PIK3CA, PIK3CD, PIK3IP1, PIK3R1, PIK3R2, PIK3R3, PIKFYVE, PILRA, PIM2, PIM3, PIMREG, PIN1, PINK1, PINLYP, PIP4K2A, PIP4K2B, PIP4P2,
PIP5K1B, PIP5K1C, PIP5KL1, PIPOX, PIR, PISD, PITHD1, PITPNA, PITPNB, PITPNC1, PITPNM1, PITPNM2, PITX1, PITX2, PITX3, PIWIL2, PIWIL4, PJA1, PJA2, PJVK, PKD1, PKD2, PKDCC, PKDREJ, PKHD1L1,
PKIA, PKIB, PKIG, PKM, PKMYT1, PKN1, PKN2, PKNOX1, PKP1, PKP3, PKP4, PLA2G12A, PLA2G15, PLA2G1B, PLA2G4B, PLA2G4C, PLA2G4F, PLA2G6, PLAA, PLAAT3, PLAC9, PLAGL1, PLAGL2, PLAU, PLAUR,
PLBD2, PLCB1, PLCB2, PLCB4, PLCD1, PLCD3, PLCG1, PLCG2, PLCH1, PLCH2, PLCXD1, PLCXD2, PLD1, PLD3, PLD6, PLEC, PLEK2, PLEKHA1, PLEKHA2, PLEKHA3, PLEKHA4, PLEKHA5, PLEKHA7, PLEKHA8, PLEKHB1,
PLEKHB2, PLEKHG1, PLEKHG2, PLEKHG3, PLEKHG4, PLEKHG4B, PLEKHG5, PLEKHG6, PLEKHH1, PLEKHH2, PLEKHJ1, PLEKHM1, PLEKHM3, PLEKHN1, PLEKHO1, PLEKHO2, PLGRKT, PLIN2, PLIN3, PLIN4, PLIN5, PLK1, PLK2, PLK3, PLK4,
PLK5, PLLP, PLOD1, PLOD2, PLOD3, PLPBP, PLPP1, PLPP2, PLPP4, PLPP5, PLPP7, PLPPR2, PLPPR3, PLS1, PLS3, PLSCR1, PLSCR2, PLSCR3, PLTP, PLXNA3, PLXNA4, PLXNB1, PLXNB2, PLXNB3, PLXNC1,
PM20D2, PMEL, PMF1, PMFBP1, PMM1, PMM2, PMP22, PMPCA, PMPCB, PMS1, PNCK, PNKD, PNKP, PNMA2, PNMA8A, PNMT, PNN, PNP, PNPLA1, PNPLA2, PNPLA3, PNPLA6, PNPLA7, PNPLA8, PNPO,
PNPT1, PNRC1, PNRC2, PODNL1, PODXL, POFUT1, POFUT2, POFUT3, POFUT4, POGK, POGLUT3, POLA1, POLB, POLD1, POLD2, POLD3, POLD4, POLDIP2, POLDIP3, POLE, POLE2, POLE4, POLG, POLG2, POLI,
POLK, POLL, POLM, POLN, POLR1A, POLR1B, POLR1C, POLR1D, POLR1F, POLR1G, POLR2A, POLR2C, POLR2D, POLR2E, POLR2F, POLR2G, POLR2H, POLR2I, POLR2M, POLR3A, POLR3B, POLR3D, POLR3E, POLR3G, POLR3H,
POLRMT, POM121, POM121C, POMC, POMGNT1, POMGNT2, POMK, POMP, POMT1, POMT2, POMZP3, PON2, PON3, POP1, POP4, POP5, POP7, POR, PORCN, POT1, POTEE, POU2AF1, POU2AF2, POU2AF3, POU2F1,
POU2F2, POU4F1, POU5F1, POU6F1, PPA1, PPA2, PPARA, PPARG, PPARGC1B, PPAT, PPCDC, PPCS, PPDPF, PPFIA1, PPFIA3, PPFIA4, PPFIBP1, PPHLN1, PPIA, PPIB, PPIC, PPID, PPIE, PPIG, PPIH,
PPIL2, PPIL3, PPIL4, PPIL6, PPL, PPM1A, PPM1D, PPM1E, PPM1F, PPM1G, PPM1H, PPM1J, PPM1K, PPM1L, PPM1M, PPM1N, PPME1, PPOX, PPP1CA, PPP1CB, PPP1R11, PPP1R12A, PPP1R12C, PPP1R13B, PPP1R13L,
PPP1R14A, PPP1R14B, PPP1R14C, PPP1R15A, PPP1R16A, PPP1R16B, PPP1R18, PPP1R1B, PPP1R2, PPP1R26, PPP1R35, PPP1R37, PPP1R3B, PPP1R3C, PPP1R3E, PPP1R3F, PPP1R42, PPP1R7, PPP1R8, PPP1R9B, PPP2CA, PPP2CB, PPP2R1A, PPP2R1B, PPP2R2A,
PPP2R2D, PPP2R3B, PPP2R3C, PPP2R5A, PPP2R5B, PPP2R5C, PPP2R5E, PPP3CA, PPP3CB, PPP3CC, PPP3R1, PPP4C, PPP4R1, PPP4R2, PPP4R3A, PPP4R3B, PPP5D1P, PPP6R1, PPP6R2, PPP6R3, PPRC1, PPT1, PPY, PQBP1, PRAC1,
PRAC2, PRADC1, PRAF2, PRAME, PRAP1, PRC1, PRCD, PRCP, PRDM1, PRDM10, PRDM11, PRDM15, PRDM16, PRDM2, PRDM8, PRDM9, PRDX1, PRDX5, PRDX6, PREB, PRELID3A, PRELID3B, PREP, PREPL, PREX1,
PRICKLE1, PRICKLE3, PRICKLE4, PRIM1, PRIMA1, PRIMPOL, PRKAA1, PRKAB1, PRKAB2, PRKACA, PRKACG, PRKAG1, PRKAG2, PRKAR1A, PRKAR1B, PRKAR2B, PRKCD, PRKCE, PRKCG, PRKCH, PRKCI, PRKCQ, PRKCSH, PRKD1, PRKD2,
PRKDC, PRKG1, PRKN, PRKRA, PRKRIP1, PRLHR, PRM1, PRM2, PRMT1, PRMT2, PRMT2IP, PRMT5, PRMT7, PRMT9, PROCA1, PRODH2, PROKR1, PROM1, PROM2, PRORP, PROS1, PROSER3, PROX1, PROZ, PRPF18,
PRPF31, PRPF38A, PRPF38B, PRPF40A, PRPF40B, PRPF6, PRPF8, PRPH, PRPS1L1, PRPSAP1, PRPSAP2, PRR11, PRR12, PRR14, PRR14L, PRR15, PRR29, PRR3, PRR36, PRR5, PRR5-ARHGAP8, PRR5L, PRR7, PRRC1, PRRC2A,
PRRG1, PRRT1B, PRRT2, PRRT4, PRSS12, PRSS16, PRSS21, PRSS22, PRSS23, PRSS27, PRSS3, PRSS33, PRSS36, PRSS38, PRSS42P, PRSS45P, PRSS50, PRSS51, PRSS57, PRSS8, PRTFDC1, PRTG, PRTN3, PRUNE1, PRXL2A,
PRXL2B, PSAPL1, PSCA, PSD, PSD3, PSD4, PSEN1, PSEN2, PSIP1, PSMA1, PSMA2, PSMA3, PSMA4, PSMA6, PSMA7, PSMB10, PSMB3, PSMB5, PSMB7, PSMB9, PSMC1, PSMC2, PSMC3IP, PSMC4, PSMC5,
PSMC6, PSMD11, PSMD12, PSMD13, PSMD14, PSMD2, PSMD3, PSMD4, PSMD5, PSMD6, PSMD7, PSMD8, PSMD9, PSME1, PSME2, PSME3, PSME3IP1, PSME4, PSMF1, PSMG1, PSMG2, PSMG3, PSMG4, PSORS1C1, PSPH,
PSPN, PSRC1, PSTK, PSTPIP1, PSTPIP2, PTBP1, PTBP3, PTCD1, PTCD2, PTCH1, PTCH2, PTDSS1, PTDSS2, PTEN, PTGER1, PTGER3, PTGER4, PTGES2, PTGES3L, PTGFRN, PTGR1, PTGR3, PTGS1, PTGS2, PTH1R,
PTH2, PTHLH, PTK2, PTK2B, PTK6, PTK7, PTMA, PTMS, PTOV1, PTP4A1, PTP4A2, PTP4A3, PTPA, PTPDC1, PTPMT1, PTPN1, PTPN11, PTPN12, PTPN13, PTPN14, PTPN18, PTPN2, PTPN23, PTPN4, PTPN6,
PTPN9, PTPRB, PTPRD, PTPRF, PTPRG, PTPRH, PTPRJ, PTPRK, PTPRN, PTPRN2, PTPRS, PTPRU, PTRH1, PTRH2, PTRHD1, PTS, PTTG1, PTTG1IP, PUF60, PUM1, PUM2, PURA, PURB, PURG, PUS1,
PUS10, PUS7, PUS7L, PUSL1, PWP1, PWWP2A, PWWP3A, PXDC1, PXDN, PXDNL, PXK, PXMP2, PXN, PYCARD, PYCR1, PYCR2, PYCR3, PYDC1, PYGB, PYGL, PYGM, PYGO2, PYROXD2, PYY, QARS1,
QKI, QNG1, QPCTL, QPRT, QRFP, QRFPR, QRICH1, QRICH2, QRSL1, QSER1, QSOX2, QTMAN, QTRT1, QTRT2, R3HCC1, R3HCC1L, R3HDM4, RAB11A, RAB11FIP3, RAB11FIP4, RAB11FIP5, RAB12, RAB15, RAB17, RAB18,
RAB1A, RAB1B, RAB20, RAB22A, RAB26, RAB27A, RAB28, RAB29, RAB2B, RAB30, RAB33A, RAB34, RAB35, RAB36, RAB39A, RAB3B, RAB3D, RAB3GAP2, RAB3IL1, RAB3IP, RAB40B, RAB40C, RAB41, RAB43, RAB4A,
RAB4B, RAB5B, RAB5C, RAB6A, RAB7A, RAB8A, RABEP1, RABEP2, RABGAP1, RABGEF1, RABGGTA, RABGGTB, RABL2A, RABL2B, RABL6, RAC1, RAC3, RACGAP1, RAD1, RAD17, RAD18, RAD21, RAD23A, RAD23B, RAD50,
RAD51, RAD51B, RAD51C, RAD51D, RAD52, RAD54L, RAD9A, RAD9B, RADIL, RADX, RAE1, RAET1G, RAF1, RAG1, RAI1, RAI14, RALBP1, RALGAPA1, RALGAPA2, RALGDS, RALGPS1, RALGPS2, RALY, RAMP1, RAN

Transcription factor: AGO1 (argonaute RISC component 1)
